# molybdopterin cofactor biosynthetic process

Organism: Canis lupus familiaris
Source: Gene Ontology annotations
Aspect: biological process
Evidence codes: IEA electronic annotation

The chemical reactions and pathways resulting in the formation of the molybdopterin cofactor (Moco), essential for the catalytic activity of some enzymes, e.g. sulfite oxidase, xanthine dehydrogenase, and aldehyde oxidase. The cofactor consists of a mononuclear molybdenum (Mo-molybdopterin) or tungsten ion (W-molybdopterin) coordinated by one or two molybdopterin ligands.

Genes annotated directly (3):
- GPHN (gephyrin): involved in, IEA
- MOCOS (molybdenum cofactor sulfurase): involved in, IEA
- MOCS1 (molybdenum cofactor synthesis 1): involved in, IEA

Further genes annotated to more specific terms (2):
MOCS2 MOCS3

Identifier: GO:0032324
Synonyms: molybdopterin cofactor anabolism; molybdopterin cofactor synthesis
Parent terms: is a molybdopterin cofactor metabolic process; is a organophosphate biosynthetic process
Child terms with annotated genes: Mo-molybdopterin cofactor biosynthetic process (5)
